Organism: Rattus norvegicus
Source: Gene Ontology annotations
Aspect: molecular function
Evidence codes: EXP inferred from experiment; IEA electronic annotation; ISO sequence orthology

Genes annotated directly (3):
- Entpd1 (ectonucleoside triphosphate diphosphohydrolase 1): enables, EXP PMID:22100451; IEA; ISO
- Entpd2 (ectonucleoside triphosphate diphosphohydrolase 2): enables, EXP PMID:10231370; EXP PMID:15362980; IEA; ISO
- Entpd3 (ectonucleoside triphosphate diphosphohydrolase 3): enables, ISO

GO term: ITPase activity
Catalysis of the reaction: ITP + H2O = IDP + H+ + phosphate.
Identifier: GO:0103023
Parent terms: is a ribonucleoside triphosphate phosphatase activity
